# mmu-miR-669k-5p

Organism: Mus musculus
Source: DIANA-TarBase v9

Targets supported by HITS-CLIP (3):
- Arl6ip1 (ADP-ribosylation factor-like 6 interacting protein 1)
- Gm10033 (predicted gene 10033)
- St13 (suppression of tumorigenicity 13)
